negative regulation of viral genome replication
Bos taurus, Gene Ontology annotations

Any process that stops, prevents, or reduces the frequency, rate or extent of viral genome replication.

Identifier: GO:0045071
Synonyms: down regulation of viral genome replication; down-regulation of viral genome replication; downregulation of viral genome replication
Parent terms: is a regulation of viral genome replication; is a negative regulation of viral process
Regulates: negatively regulates viral genome replication
Child terms with annotated genes: negative regulation of single stranded viral RNA replication via double stranded DNA intermediate (4)
Aspect: biological process
Evidence codes: IBA biological aspect of ancestor; IDA direct assay; IEA electronic annotation; ISS sequence or structural similarity

Genes annotated directly (5):
- ISG20 (interferon stimulated exonuclease gene 20): involved in, IBA; IEA
- ISG15 (ISG15 ubiquitin like modifier): involved in, ISS; IEA
- PTGDS (prostaglandin D2 synthase): involved in, IDA PMID:15047795
- MX1 (MX dynamin like GTPase 1): involved in, IDA PMID:16202617
- SHFL (shiftless antiviral inhibitor of ribosomal frameshifting): involved in, ISS; IEA

Genes annotated directly: involved in, IBA (7):
- LOC112441484 (interferon-induced transmembrane protein 3)
- A0A3Q1MA43
- OAS1Y (2',5'-oligoadenylate synthetase 1, 40/46kDa)
- OASL (2'-5'-oligoadenylate synthetase like)
- OAS2 (2'-5'-oligoadenylate synthetase 2)
- LOC112444847 (interferon-induced transmembrane protein 1)
- OAS1X (2',5'-oligoadenylate synthetase 1, 40/46kDa)

Genes annotated directly: involved in, IEA (15):
SRPK1, CCL5, LOC100139670, APOBEC3Z1, ILF3, APOBEC3H, PROX1, IFIH1, N4BP1, ZNFX1, TRIM6, MAVS, RSAD2, ZC3HAV1, EIF2AK2

Further genes annotated to more specific terms (3):
HMGA2, AICDA, INPP5K
